Human parainfluenza 1 virus (strain CI-14/83): curated Gene Ontology annotations
Source: UniProt-GOA
Evidence codes: ISS sequence or structural similarity

symbiont-mediated suppression of host JAK-STAT cascade via inhibition of STAT1 activity (biological process, GO:0039563)
- P/V/C (Protein C): involved in, ISS
